GO term: monocarboxylic acid metabolic process
Species: Danio rerio
Database: Gene Ontology annotations
Description: The chemical reactions and pathways involving monocarboxylic acids, any organic acid containing one carboxyl (COOH) group or anion (COO-).
Identifier: GO:0032787
Synonyms: monocarboxylate metabolic process; monocarboxylic acid metabolism
Parent terms: is a carboxylic acid metabolic process
Child terms with annotated genes: lactate metabolic process (4); pyruvate metabolic process (30); creatine metabolic process (2); fatty acid metabolic process (104); bile acid metabolic process (3); glycolate metabolic process (1); formate metabolic process (1); retinoic acid metabolic process (4); glyoxylate metabolic process (3); monocarboxylic acid catabolic process (35); monocarboxylic acid biosynthetic process (47)
Aspect: biological process
Evidence codes: IEA electronic annotation

Genes annotated directly: involved in, IEA (5):
fasn, fasn2, mcat, oxsm, pks1

Further genes annotated to more specific terms (144):
- aasdh (aminoadipate-semialdehyde dehydrogenase)
- abcd1 (ATP binding cassette subfamily D member 1)
- abcd2 (ATP binding cassette subfamily D member 2)
- abcd4 (ATP binding cassette subfamily D member 4)
- abhd2a (abhydrolase domain containing 2, acylglycerol lipase a)
- abhd2b (abhydrolase domain containing 2, acylglycerol lipase b)
- acaca (acetyl-CoA carboxylase alpha)
- acacb (acetyl-CoA carboxylase beta)
- acadm (acyl-CoA dehydrogenase medium chain)
- acadsb (acyl-CoA dehydrogenase short/branched chain)
- acat1 (acetyl-CoA acetyltransferase 1)
- acbd5a (acyl-CoA binding domain containing 5a)
- acbd5b (acyl-CoA binding domain containing 5b)
- aclyb (ATP citrate lyase b)
- acot11a (acyl-CoA thioesterase 11a)
- acot11b (acyl-CoA thioesterase 11b)
- acot17 (acyl-CoA thioesterase 17)
- acot18 (acyl-CoA thioesterase 18)
- acot20 (acyl-CoA thioesterase 20)
- acot21 (acyl-CoA thioesterase 21)
- acot22 (acyl-CoA thioesterase 22)
- acot7 (acyl-CoA thioesterase 7)
- acox3 (acyl-CoA oxidase 3, pristanoyl)
- acoxl (acyl-CoA oxidase like)
- acsbg1 (acyl-CoA synthetase bubblegum family member 1)
- acsbg2 (acyl-CoA synthetase bubblegum family member 2)
- acsf2 (acyl-CoA synthetase family member 2)
- acsf3 (acyl-CoA synthetase family member 3)
- acsl2 (acyl-CoA synthetase long chain family member 2)
- acsl3a (acyl-CoA synthetase long chain family member 3a)
- acsl3b (acyl-CoA synthetase long chain family member 3b)
- acsl4b (acyl-CoA synthetase long chain family member 4b)
- acsl5 (acyl-CoA synthetase long chain family member 5)
- acsl6 (acyl-CoA synthetase long chain family member 6)
- adpgk2 (ADP-dependent glucokinase 2)
- adtrp
- aldh5a1 (aldehyde dehydrogenase 5 family, member A1 (succinate-semialdehyde dehydrogenase))
- aldh8a1 (aldehyde dehydrogenase 8 family, member A1)
- aldob (aldolase, fructose-bisphosphate B)
- aldoca (aldolase, fructose-bisphosphate C, a)
- aldocb (aldolase, fructose-bisphosphate C, b)
- alox5a (arachidonate 5-lipoxygenase a)
- asah2 (N-acylsphingosine amidohydrolase 2)
- auh (AU RNA binding methylglutaconyl-CoA hydratase)
- becn1 (beclin 1, autophagy related)
- c1qtnf9 (C1q and TNF related 9)
- cbr4 (carbonyl reductase 4)
- cobll1a (cordon-bleu WH2 repeat protein like 1a)
- cpt1aa (carnitine palmitoyltransferase 1Aa (liver))
- cpt1ab (carnitine palmitoyltransferase 1Ab (liver))
- cpt1b (carnitine palmitoyltransferase 1B (muscle))
- cpt2 (carnitine palmitoyltransferase 2)
- cyp26a1 (cytochrome P450 family 26 subfamily A member 1)
- cyp26b1 (cytochrome P450 family 26 subfamily B member 1)
- cyp39a1 (cytochrome P450 family 39 subfamily A member 1)
- cyp7a1 (cytochrome P450 family 7 subfamily A member 1)
- cyp7a1b (cytochrome P450, family 7, subfamily A, polypeptide 1b)
- daglb (diacylglycerol lipase, beta)
- decr1 (2,4-dienoyl-CoA reductase 1)
- decr2 (2,4-dienoyl CoA reductase 2, peroxisomal)
- echdc1 (ethylmalonyl-CoA decarboxylase 1)
- echs1 (enoyl-CoA hydratase, short chain 1)
- eci1 (enoyl-CoA delta isomerase 1)
- ehhadh (enoyl-CoA hydratase and 3-hydroxyacyl CoA dehydrogenase)
- elovl1b (ELOVL fatty acid elongase 1b)
- elovl2 (ELOVL fatty acid elongase 2)
- elovl6 (ELOVL fatty acid elongase 6)
- elovl7a (ELOVL fatty acid elongase 7a)
- elovl8b (ELOVL fatty acid elongase 8b)
- eno1a (enolase 1a, (alpha))
- eno4 (enolase 4)
- ephx5 (epoxide hydrolase 5)
- fads2 (fatty acid desaturase 2)
- gamt (guanidinoacetate N-methyltransferase)
- gapdh (glyceraldehyde-3-phosphate dehydrogenase)
- gatm (glycine amidinotransferase (L-arginine:glycine amidinotransferase))
- gck (glucokinase (hexokinase 4))
- gpia (glucose-6-phosphate isomerase a)
- gpib (glucose-6-phosphate isomerase b)
- gpx4a (glutathione peroxidase 4a)
- gpx4b (glutathione peroxidase 4b)
- hacd1 (3-hydroxyacyl-CoA dehydratase 1)
- hacd2 (3-hydroxyacyl-CoA dehydratase 2)
- hacd3 (3-hydroxyacyl-CoA dehydratase 3)
- hacd4 (3-hydroxyacyl-CoA dehydratase 4)
- hacl2 (2-hydroxyacyl-CoA lyase 2)
- hkdc1 (hexokinase domain containing 1)
- hoga1 (4-hydroxy-2-oxoglutarate aldolase 1)
- hsd17b12a (hydroxysteroid 17-beta dehydrogenase 12a)
- hsd17b12b (hydroxysteroid 17-beta dehydrogenase 12b)
- hyi (hydroxypyruvate isomerase)
- insra (insulin receptor a)
- ldha (lactate dehydrogenase A4)
- ldhba (lactate dehydrogenase Ba)
- ldhbb (lactate dehydrogenase Bb)
- ldhd (lactate dehydrogenase D)
- lias (lipoic acid synthetase)
- lpin1b (lipin 1b)
- lpin2 (lipin 2)
- lpl2a (lipoprotein lipase 2 a)
- lplb (lipoprotein lipase b)
- mecr (mitochondrial trans-2-enoyl-CoA reductase)
- mpc1 (mitochondrial pyruvate carrier 1)
- mthfd1l (methylenetetrahydrofolate dehydrogenase (NADP+ dependent) 1 like)
- ndufab1b (NADH:ubiquinone oxidoreductase subunit AB1b)
- olah (oleoyl-ACP hydrolase)
- park7 (parkinson protein 7)
- pdha1a (pyruvate dehydrogenase E1 subunit alpha 1a)
- pdha1b (pyruvate dehydrogenase E1 subunit alpha 1b)
- pdhx (pyruvate dehydrogenase complex component X)
- peds1a (plasmanylethanolamine desaturase 1a)
- pfkla (phosphofructokinase, liver a)
- pfklb (phosphofructokinase, liver b)
- pfkmb (phosphofructokinase, muscle b)
- pfkpa (phosphofructokinase, platelet a)
- pfkpb (phosphofructokinase, platelet b)
- pgam1b (phosphoglycerate mutase 1b)
- phyh (phytanoyl-CoA 2-hydroxylase)
- pkma (pyruvate kinase M1/2a)
- pkmb (pyruvate kinase M1/2b)
- pm20d1.1 (peptidase M20 domain containing 1, tandem duplicate 1)
- pm20d1.2 (peptidase M20 domain containing 1, tandem duplicate 2)
- pnpla8 (patatin-like phospholipase domain containing 8)
- prxl2b (peroxiredoxin like 2B)
- ptges (prostaglandin E synthase)
- ptgis (prostaglandin I2 (prostacyclin) synthase)
- ptgr2 (prostaglandin reductase 2)
- ptgs1 (prostaglandin-endoperoxide synthase 1)
- scd (stearoyl-CoA desaturase (delta-9-desaturase))
- scdb (stearoyl-CoA desaturase b)
- selenol (selenoprotein L)
- si:ch211-256m1.8 (si:ch211-256m1.8)
- si:dkey-17e16.9 (si:dkey-17e16.9)
- si:dkey-238o13.4 (si:dkey-238o13.4)
- slc27a6 (solute carrier family 27 member 6)
- slc7a3a (solute carrier family 7 member 3a)
- slco2b1 (solute carrier organic anion transporter family, member 2B1)
- tecrb (trans-2,3-enoyl-CoA reductase b)
- tecrl2a (trans-2,3-enoyl-CoA reductase-like 2a)
- tpi1a (triosephosphate isomerase 1a)
- tpi1b (triosephosphate isomerase 1b)
- ugl (ureidoglycolate lyase)
- zgc:152891 (zgc:152891)
- zgc:158482 (zgc:158482)
